Organism: Homo sapiens
Source: Probes & Drugs

Targets (6):
- ALDH1A1 (aldehyde dehydrogenase 1 family member A1): biochemical pActivity 4.65
- FBXO3 (F-box protein 3): biochemical pActivity 4.5
- HTT (huntingtin): biochemical pActivity 4.5
- KDM4E (lysine demethylase 4E): biochemical pActivity 4.6
- LEF: biochemical pActivity 5.1
- RORC (RAR related orphan receptor C): biochemical pActivity 5.03

Compound: WAY-313109
